Organism: Homo sapiens
Source: Orphanet rare diseases and associated genes

Associated genes (3):
- ASCL1 (achaete-scute family bHLH transcription factor 1): disease-causing germline mutation(s)
- PHOX2B (paired like homeobox 2B): disease-causing germline mutation(s)
- RET (ret proto-oncogene): disease-causing germline mutation(s), PMID:9565426

Disease: Haddad syndrome
Haddad syndrome is a rare congenital disorder in which congenital central hypoventilation syndrome (CCHS), or Ondine syndrome, occurs concurrently with Hirschsprung disease.
Identifier: ORPHA:99803
Parent terms: is a Rare disorder with Hirschsprung disease as a major feature; is a Rare disease involving intestinal motility; is a Rare genetic autonomic nervous system disorder; is a Syndromic genetic disorder with strabismus; is a Rare genetic respiratory disease; is a Rare autonomic nervous system disorder; is a Rare pulmonary disease; is a Syndromic disorder with strabismus
